negative regulation of telomere capping
Bos taurus, Gene Ontology annotations

Any process that stops, prevents or reduces the frequency, rate or extent of telomere capping.

Identifier: GO:1904354
Synonyms: down regulation of telomere capping; down regulation of telomere end protection; down-regulation of telomere capping; down-regulation of telomere end protection; downregulation of telomere capping; downregulation of telomere end protection
Parent terms: is a negative regulation of telomere maintenance; is a regulation of telomere capping
Regulates: negatively regulates telomere capping
Child terms with annotated genes: negative regulation of protection from non-homologous end joining at telomere (2)
Aspect: biological process
Evidence codes: IEA electronic annotation

Genes annotated directly (2):
- RAD50 (RAD50 double strand break repair protein): involved in, IEA
- NBN (nibrin): involved in, IEA

Further genes annotated to more specific terms (2):
- ERCC1 (ERCC excision repair 1, endonuclease non-catalytic subunit)
- ERCC4 (ERCC excision repair 4, endonuclease catalytic subunit)
